Disease: telangiectasis
Species: Xenopus laevis
Database: Alliance of Genome Resources disease annotations
Description: Permanent dilation of preexisting blood vessels (CAPILLARIES; ARTERIOLES; VENULES) creating small focal red lesions, most commonly in the skin or mucous membranes. It is characterized by the prominence of skin blood vessels, such as vascular spiders.
Identifier: DOID:1272
Synonyms: spider vein; spider veins; Telangiectases; telangiectasia; telangiectasias
Parent terms: is a peripheral vascular disease
Child terms with annotated genes: CREST syndrome (3); hypotrichosis-lymphedema-telangiectasia syndrome (2); hereditary hemorrhagic telangiectasia (13); ataxia telangiectasia (15); retinal telangiectasia (4)
Evidence codes: IEA electronic annotation

Associated genes (5):
- fermt1.S (FERM domain containing kindlin 1 S homeolog): implicated via orthology, IEA based on FERMT1 (Hsa)
- fermt1.L (FERM domain containing kindlin 1 L homeolog): implicated via orthology, IEA based on FERMT1 (Hsa)
- nos3.L (nitric oxide synthase 3 L homeolog): implicated via orthology, IEA based on NOS3 (Hsa)
- pik3ca.S (phosphatidylinositol-4,5-bisphosphate 3-kinase catalytic subunit alpha S homeolog): implicated via orthology, IEA based on PIK3CA (Hsa)
- pik3ca.L (phosphatidylinositol-4,5-bisphosphate 3-kinase catalytic subunit alpha L homeolog): implicated via orthology, IEA based on PIK3CA (Hsa)

Further genes annotated to more specific terms (37):
bax.S, cenpc.L, smad10.L, tnf.L, il6.L, mre11.L, acvrl1.S, eng.L, eng.S, atm.L, tgfb1.S, smad10.S, pik3r5.L, hdac4.S, ifng.L, pcna.S, sox18.L, ifng.S, sox18.S, pik3r5.S, pcna.L, hdac4.L, il6.S, vegfa.S, kdr.S,
bax.L, tgfb1.L, smad4.S, kdr.L, smad4.L, tnf.S, acvrl1.L, pnkp.S, gdf2.L, fbn1.S, fbn1.L, vegfa.L
